GO term: positive regulation of iron-sulfur cluster assembly
Species: Macaca mulatta
Database: Gene Ontology annotations
Description: Any process that activates or increases the frequency, rate or extent of iron-sulfur cluster assembly.
Identifier: GO:1903331
Synonyms: positive regulation of iron-sulphur cluster assembly; up regulation of iron-sulfur cluster assembly; up regulation of iron-sulphur cluster assembly; up-regulation of iron-sulfur cluster assembly; up-regulation of iron-sulphur cluster assembly; upregulation of iron-sulfur cluster assembly
Parent terms: is a positive regulation of cellular component organization; is a regulation of iron-sulfur cluster assembly
Regulates: positively regulates iron-sulfur cluster assembly
Aspect: biological process
Evidence codes: IEA electronic annotation

Genes annotated directly (1):
- ABCB7 (ATP binding cassette subfamily B member 7): involved in, IEA
